Compound: eCF506
Species: Homo sapiens
Database: Probes & Drugs

Targets (11):
- ABL1 (ABL proto-oncogene 1, non-receptor tyrosine kinase): inhibitor; biochemical pActivity 6.32
- BLK (BLK proto-oncogene, Src family tyrosine kinase): inhibitor; biochemical pActivity 8.27
- FGR (FGR proto-oncogene, Src family tyrosine kinase): inhibitor; biochemical pActivity 9.3
- FRK (fyn related Src family tyrosine kinase): inhibitor; biochemical pActivity 8.55
- FYN (FYN proto-oncogene, Src family tyrosine kinase): inhibitor; biochemical pActivity 8.68
- HCK (HCK proto-oncogene, Src family tyrosine kinase): inhibitor; biochemical pActivity 8.55
- LCK (LCK proto-oncogene, Src family tyrosine kinase): inhibitor; biochemical pActivity 9.3
- LYN (LYN proto-oncogene, Src family tyrosine kinase): inhibitor; biochemical pActivity 9.1
- PTK6 (protein tyrosine kinase 6): biochemical pActivity 7.26
- SRC (SRC proto-oncogene, non-receptor tyrosine kinase): inhibitor; biochemical pActivity 9.3; cellular pActivity 9.1
- YES1 (YES proto-oncogene 1, Src family tyrosine kinase): inhibitor; biochemical pActivity 9.3
